Set: NFKB1
Species: Homo sapiens
Database: Enrichr library BioPlex 2017
Set type: proteins that physically interact with the named protein or belong to its complex
Resource: http://bioplex.hms.harvard.edu/

Genes (12):
- FBXW11 (F-box and WD repeat domain containing 11)
- NFYC (nuclear transcription factor Y subunit gamma)
- PADI3 (peptidyl arginine deiminase 3)
- CCN3 (cellular communication network factor 3)
- BTRC (beta-transducin repeat containing E3 ubiquitin protein ligase)
- RELB (RELB proto-oncogene, NF-kB subunit)
- NFKBIA (NFKB inhibitor alpha)
- REL (REL proto-oncogene, NF-kB subunit)
- NFKBID (NFKB inhibitor delta)
- NFKBIB (NFKB inhibitor beta)
- AURKA (aurora kinase A)
- XRCC4 (X-ray repair cross complementing 4)
